Organism: Rattus norvegicus
Source: Gene Ontology annotations
Aspect: molecular function
Evidence codes: IDA direct assay; IEA electronic annotation; IPI physical interaction; ISO sequence orthology; ISS sequence or structural similarity

Genes annotated directly (13):
- Rxrb (retinoid X receptor beta): enables, IDA PMID:1662118
- Ncor1: enables, IPI with Rarb PMID:15234273; ISO
- Ncoa1: enables, IPI with Rarb PMID:15234273
- Hmga1 (high mobility group AT-hook 1): enables, ISS; ISO
- Rxra (retinoid X receptor alpha): enables, IPI with Rarb PMID:15234273
- Ncoa6: enables, IPI with RGD:733999 PMID:10866662
- Lrif1: enables, IEA
- Ctbp2 (C-terminal binding protein 2): enables, IEA; ISO
- Ncor2: enables, IPI with Rarb PMID:15234273
- Med1 (mediator complex subunit 1): enables, IEA; ISO
- Ncoa2: enables, IPI with Rarb PMID:15234273
- Cnot1 (CCR4-NOT transcription complex, subunit 1): enables, IEA; ISO
- Nr0b2: enables, IPI with RGD:733999 PMID:9003453

Genes annotated directly: enables, ISO (9):
- Prmt2 (protein arginine methyltransferase 2)
- Asxl1 (ASXL transcriptional regulator 1)
- Med25 (mediator complex subunit 25)
- Nsd1
- Actn4 (actinin alpha 4)
- Snw1 (SNW domain containing 1)
- Nrip1
- Pramex1 (PRAME like, X-linked 1)
- Tacc1 (transforming, acidic coiled-coil containing protein 1)

Further genes annotated to more specific terms (12):
- Nr1h3
- Sumo2 (small ubiquitin-like modifier 2)
- Uimc1 (ubiquitin interaction motif containing 1)
- Nr1h2
- Pparg (peroxisome proliferator-activated receptor gamma)
- Fus (Fus RNA binding protein)
- Arid5a (AT-rich interaction domain 5A)
- Vdr (vitamin D receptor)
- Rarb
- Rarg
- Psmc3ip (PSMC3 interacting protein)
- Nr1h4

GO term: nuclear retinoic acid receptor binding
Binding to a nuclear retinoic acid receptor, a ligand-regulated transcription factor belonging to the nuclear receptor superfamily.
Identifier: GO:0042974
Synonyms: RAR binding
Parent terms: is a nuclear receptor binding
Child terms with annotated genes: nuclear retinoid X receptor binding (23)
